# WP_B_CELL_RECEPTOR_SIGNALING_PATHWAY

Organism: Mus musculus
Source: MSigDB 2026.2.Mm, WikiPathways

B cell receptor signaling pathway

Members (155):
Actr2, Actr3, Akt1, Arpc1b, Arpc2, Arpc3, Arpc4, Arpc5, Atf2, Atp2b4, Bank1, Bax, Bcar1, Bcl10, Bcl2, Bcl2l11, Bcl6, Blk, Blnk, Braf, Btk, Card11, Casp7, Casp9, Cbl,
Cblb, Ccna2, Ccnd2, Ccnd3, Ccne1, Cd19, Cd22, Cd5, Cd72, Cd79a, Cd79b, Cd81, Cdk2, Cdk4, Cdk6, Cdk7, Chst15, Chuk, Cmtm3, Cr2, Creb1, Crk, Crkl, Csk, Ctnnb1,
Dapp1, Dok1, Dok3, Dusp4, Dusp6, Elk1, Fcgr2b, Foxo1, Fyn, Gab1, Gab2, Grb2, Gsk3a, Gsk3b, Gtf2i, Hck, Hcls1, Hdac5, Hdac7, Hnrnpk, Ikbkb, Ikbkg, Inpp5d, Itk, Itpr1,
Itpr2, Jun, Lat2, Lck, Lcp2, Lime1, Lyn, Map2k1, Map2k2, Map3k7, Map4k1, Mapk1, Mapk14, Mapk3, Mapk4, Mapk8, Mapkapk2, Nck1, Nedd9, Nfatc1, Nfatc2, Nfatc3, Nfkbia, Pdk2, Pdpk1,
Pik3ap1, Pik3cg, Pik3r1, Pik3r2, Pip4k2a, Pip4k2b, Pip4k2c, Pip5k1a, Pip5k1b, Pip5k1c, Plcg1, Plcg2, Plekha1, Plekha2, Ppp3ca, Ppp3cb, Ppp3r1, Prkcb, Prkcd, Prkce, Prkcq, Prkd1, Ptk2, Ptk2b, Ptpn11,
Ptpn18, Ptpn6, Ptprc, Raf1, Rap2a, Rapgef1, Rasa1, Rasgrp3, Rb1, Rel, Rela, Rhoa, Rps6, Rps6ka1, Rps6kb1, Sh2b2, Sh3bp2, Shc1, Sla2, Sos1, Sos2, Stap1, Stat1, Stat3, Syk,
Tec, Vav1, Vav2, Was, Zap70

Exact source: WP274
